Organism: Candida tropicalis MYA-3404
Source: Gene Ontology annotations
Aspect: biological process
Evidence codes: IEA electronic annotation

Genes annotated directly (1):
- CHK1 (Chk1p): acts upstream of or within, IEA

GO term: negative regulation of phagocytosis
Any process that stops, prevents, or reduces the frequency, rate or extent of phagocytosis.
Identifier: GO:0050765
Synonyms: down regulation of phagocytosis; down-regulation of phagocytosis; downregulation of phagocytosis
Parent terms: is a negative regulation of endocytosis; is a regulation of phagocytosis
Regulates: negatively regulates phagocytosis
